MP:0004521 abnormal cochlear hair cell stereociliary bundle morphology
Mus musculus, Enrichr library MGI Mammalian Phenotype 2017

Set type: genes associated with a phenotype

Genes (25):
- Whrn (whirlin)
- Eps8l2 (EPS8-like 2)
- Clic5 (chloride intracellular channel 5)
- Tecta (tectorin alpha)
- Cdh23 (cadherin related 23 (otocadherin))
- Ptprq (protein tyrosine phosphatase receptor type Q)
- Ush1c (USH1 protein network component harmonin)
- Rdx (radixin)
- Slc26a4 (solute carrier family 26, member 4)
- Gpsm2 (G-protein signalling modulator 2 (AGS3-like, C. elegans))
- Prickle1 (prickle planar cell polarity protein 1)
- Igf1r (insulin-like growth factor I receptor)
- Atp2b2 (ATPase, Ca++ transporting, plasma membrane 2)
- Espn (espin)
- Pcdh15 (protocadherin 15)
- Otof (otoferlin)
- Grxcr1 (glutaredoxin, cysteine rich 1)
- Insc (INSC spindle orientation adaptor protein)
- Pax8 (paired box 8)
- Adgrv1 (adhesion G protein-coupled receptor V1)
- Elmod1 (ELMO/CED-12 domain containing 1)
- Myo7a (myosin VIIA)
- Mir96 (microRNA 96)
- Clrn1 (clarin 1)
- Actg1 (actin, gamma, cytoplasmic 1)
